SAFB2 (scaffold attachment factor B2)
Homo sapiens, ChEA3 tissue library, all tissues

Content: genes co-expressed with the factor in samples of this tissue

Co-expressed genes (300):
GIGYF1, TP53I13, NCOR1, CNTROB, RENBP, PRRT4, PPOX, SAFB, SRRM2, KMT2B, F8A1, HDAC7, AQP7P1, CLASRP, RERGL, CCDC12, LENG8, TMEM259, SNRNP70, VAX2, ELOCP19, ANAPC2, AKAP8L, FUS, SMARCC2,
ACIN1, MAPK8IP3, KATNIP, FOXN4, DNM2, RP11-2J18.1, FHIP1B, CEMP1, PCTP, ANKRD11, AZU1, SYMPK, MGRN1, CNOT3, GRIPAP1, ARHGEF1, PPP1R9B, SF1, MYO9B, OGG1, GAK, UBTF, AGGF1P8, TNK2, CDK11B,
USF2, CIZ1, CREBBP, CHIC2, ENGASE, MAN2C1, KAT5, LMAN2L, CHD3, STAG3L3, POLR2A, TYK2, ARHGAP4, NLRP1, ATP13A1, TRABD, SNAPC4, NOP53, RBM33, DENND4B, CRTC2, REXO1, SYNGAP1, KDM2A, PHRF1,
EML3, SGSM2, NPIPB3, ZBTB7A, GRK2, PPP6R1, LRCH4, SCRIB, SUPT5H, TAF15, SRCAP, PILRB, MLLT6, USP36, SUPT6H, MINK1, ACAP3, UBE2J2, U2AF2, ATXN2L, CIC, RP11-514P8.6, DNHD1, DGKZ, PPP1R12C,
XAB2, ZNF316, SBF1, MYO1G, PURA, PI4KA, SART1, PRR12, AKR1C7P, SRRT, DCAF15, SH2B1, BRF1, FCF1P7, ARHGAP45, MAP3K10, ZNF746, CXXC1, CYTH1, CLCN7, SIN3B, WASH2P, FAM193B, ABCA7, HDAC10,
SYVN1, ZNF135, CMTR1, ZBED8, PPP6R2, NCOR2, OGFR, SCAF1, MECP2, MIB2, QTRT1, TTLL3, MCM3AP, DOT1L, TMC6, MLLT1, HOMER3, SFSWAP, RALGDS, ILF3, TUBGCP6, ATN1, HNRNPM, MAP3K11, CUL9,
FOXO4, TAF1C, KDM5C, WASH5P, BAZ2A, SPEN, SUN2, CSNK1G2, CTBP1, PRKCSH, SFPQ, RHOT2, KLHDC4, ARHGEF2, SND1, CARMIL2, MARF1, TAOK2, PTK2B, RASGRP2, KHSRP, UPF1, TMC8, NISCH, KDM4B,
NDOR1, PLEKHM2, RAVER1, RBM10, SPI1, BRD2, CCDC88B, NUMA1, CDC37, FMNL1, EVL, TOP1, PACS1, SF3A2, USP20, TLE5, KAT2A, SETD1A, KCNAB2, PRRC2A, DHX38, CAMTA2, AP3D1, PBX2, MLXIP,
CABIN1, RNASET2, NLRC5, TSPYL2, RP3-388M5.8, RPL28, TNRC18, ITPKB, ABHD17A, TEPSIN, EGLN2, INO80E, TCF25, AKNA, FBRS, TSSK4, RASAL3, GDI1, AKAP17A, DNAJB2, NEURL4, EHBP1L1, CHERP, CCAR2, STK11,
CPSF7, PKD1P1, CORO7, ARAP1, PLCB2, MAML1, MED25, TELO2, FCHO1, HNRNPUL2, TEP1, DPP7, SPN, ZSWIM8, SKIC2, HNRNPUL1, ZMIZ2, SIPA1, JUND, MYO18A, CRAMP1, YPEL3, CSK, CCDC88C, AACSP1,
TNPO2, NPIPA1, INTS1, KLF13, PCNT, DCAF8, ZFTRAF1, POM121, NUP210, UBN1, ARHGAP30, CENPT, EP400, ABCA2, DIDO1, YJEFN3, GATAD2A, DDX42, DAZAP1, PER1, ZNF865, RAB35, CDKN1B, CPSF1, STAT5B,
ATAD3B, MED15, ARFGAP1, MYCBP2, SH3GLB2, SUGP2, FLOT2, RNASEH2C, TMEM63A, LEMD2, TSC2, TCIRG1, CYBA, ADD1, IQSEC1, MAP2K7, CDK5RAP3, PFKL, SLC12A9, RP1-101G11.2, INTS3, MAN2A2, PTMAP5, RP11-262M14.2, GMIP
